# Rasmussen Subacute Encephalitis

Organism: Homo sapiens
Source: Harmonizome dataset DisGeNET Gene-Disease Associations
Set type: disease
Association: gene-disease associations curated from genetic association studies
Measurement: genetic association by data aggregation from genome-wide association and other genetic association studies

Genes (16):
GRIA3, SOX2, BDNF, ADORA1, ADK, SLC1A2, TLR9, SCN1A, IFNG, GRM3, MMP9, ADORA2A, NES, IFNAR1, BCL2, HMGB1

Link: https://www.disgenet.org/browser/0/1/0/C2930868
